Organism: Caenorhabditis elegans
Source: Alliance of Genome Resources curated wild-type expression

Genes expressed here (5):
- egl-18 (Putative transcription factor egl-18): (Nematoda Life Stage, in situ reporter) PMID:11532911
- lag-2 (Protein lag-2): (Nematoda Life Stage, in situ reporter) PMID:9012530
- hlh-2 (Helix-loop-helix protein hlh-2): (Nematoda Life Stage, immunohistochemistry) PMID:9187144
- med-1 (GATA-type domain-containing protein): (Nematoda Life Stage, in situ reporter) PMID:11463373
- elt-6 (Transcription factor elt-6): (Nematoda Life Stage, in situ reporter) PMID:11532911

Structure: MSappa
embryonic cell
Identifier: WBbt:0006717
Parent terms: is a embryonic cell
